Organism: Mus musculus
Source: miEAA, miRWalk GO mature

microRNAs (6):
mmu-let-7b-5p, mmu-miR-26a-5p, mmu-miR-301b-3p, mmu-miR-425-5p, mmu-miR-7b-5p, mmu-miR-9-5p

microRNA set: GO0032983 kainate selective glutamate receptor complex
